Gene set: PMC8020666-pnas.2015855118.sd05.xlsx-LPS 4 ape-Ensemble Gene Id IRF6
Species: Homo sapiens
Database: Enrichr library Rummagene transcription factors
Study: PMC8020666
Set type: gene sets mined from supplementary tables of open-access papers
Resource: https://rummagene.com/

Genes (634):
ABCA9 ABCC6 ABCE1 ABHD11 ABHD12B ABHD14A ABHD8 ACER3 ACOT8 ACOT9 ACOX1 ACSS2 ACTA2 ACVR2A ADAD2 ADAM15 ADAM9 ADGRA2 ADNP2 ADSS1 ADTRP AGO1 AGPAT1 AIM2 AIP
ALG11 ALPK3 ALS2 AMDHD2 AMOTL2 ANAPC13 ANGPTL6 ANKRD12 ANKRD34B ANKRD50 ANP32A ANP32B ANP32CP ANXA11 AOC2 AOC3 AP1M1 AP1S2 AP2A1 AP3M2 APEH AQP9 ARAP3 ARHGDIB ARHGEF40
ARID4A ARID4B ARID5B ARMC7 ARPC1B ARSK ASCC3 ASGR2 ASPH ASTL ATG9B ATP10A ATP1B3 AVL9 AXIN1 AZI2 B3GAT3 B3GNT8 B4GALT5 BAIAP3 BCAT1 BCL2 BCL2A1 BCL2L2 BEGAIN
BIN2 BLOC1S1 BLTP3B BLVRA BRI3 BTG2 BTK BTLA C1GALT1 CAB39 CACNA2D2 CACNA2D4 CALCOCO2 CALCRL CALML4 CAP1 CAPN12 CARHSP1 CBFA2T3 CCDC117 CCM2 CCR3 CD101 CD300A CD48
CD83 CDA CDC34 CDK1 CDK2 CELF2 CEP19 CEP63 CFAP58 CFH CFL2 CFP CHD2 CHMP4B CHMP4BP1 CHST12 CHST14 CIITA CLDND2 CLEC11A CLIC4 CLN6 CLPP CMC2 CMTM3
CNPY3 COA6 COG1 COMMD9 COPS4 CORO1C COX15 COX17 CR1 CR1L CRISPLD2 CSRNP1 CTDSP2 CTSK CTSZ CX3CR1 CXCR1 CXCR2 CYBA CYTH3 DALRD3 DDIT4 DENND4A DERL1 DESI1
DFFB DGAT2 DHRS7 DHRS7B DHRS9 DHX15 DHX34 DHX36 DHX57 DLD DNAAF1 DNAJA1 DNMT3B DPYSL2 DST DUSP5 DUSP7 DYRK1B ECRG4 EFNA3 EGR3 EIF2AK2 ELAPOR1 ELF3 ELK4
ENC1 ENTPD1 EPN1 ESF1 EVI5 EVPL EYA3 EZH2 FAM124B FAM186B FAM20A FAM53B FAM53C FASLG FBXL5 FBXO9 FCN1 FCN2 FGD6 FGF2 FGFR2 FIBP FICD FKBP15 FKBP5
FMC1 FMC1-LUC7L2 FMNL1 FMR1 FNDC3A FUCA2 FYCO1 GAB1 GABARAPL2 GADD45B GBGT1 GDPD1 GET1 GIN1 GIT1 GLB1 GLIPR1 GLIS2 GLT8D1 GMPR GNAI2 GNB1L GNG2 GOLM1 GORASP1
GPR15 GPR18 GRK6 GRN GSDMD GSK3B GTF2B GUCA1B H2AC4 H2AC8 HABP4 HAL HBE1 HBEGF HDAC11 HDAC5 HDAC6 HDAC7 HDGF HDGFL2 HDGFL3 HDX HELZ2 HESX1 HGF
HIVEP1 HLA-DRA HMBS HMOX1 HPS3 HSCB HVCN1 IDH3A IFI35 IFI44L IFNGR1 IFT20 IGFBP4 IGFN1 IL10 IL13RA1 IL4 INPP1 INTS3 IQCE IRAG2 ITGA1 ITGAX ITLN1 ITLN2
JPT1 KARS1 KBTBD4 KCNA2 KCNE3 KCNJ15 KCTD15 KDM3B KHK KIAA0232 KIAA0408 KIAA0930 KIF3C KIRREL2 KIZ KLF16 KLF3 KLHDC8B KLHL21 KMO KRT86 LACTB LAG3 LAMB1 LAMP3
LAMTOR1 LAMTOR4 LASP1 LDB1 LDLR LDLRAP1 LFNG LGALS2 LGALS3BP LIF LIN7A LMAN2L LPAR3 LPIN1 LRCH1 LRCH4 LRFN1 LRP1 LRRC32 LRRC4 LRRC8A LRTOMT LTA4H LY6E LYL1
MACC1 MACROH2A2 MAD2L1BP MAD2L2 MAN2B2 MANBA MANSC1 MAP1LC3A MAP3K12 MAP3K19 MAP3K3 MAP3K6 MAPK1IP1L MAPKAPK3 MAPRE2 MARK3 MBNL1 MCOLN2 MEAF6 MELTF METTL4 MFNG MFSD2A MGLL MICAL2
MINDY3 MIS18BP1 MMAA MNDA MOV10 MPPE1 MPST MROH6 MRPL17 MRPL52 MS4A2 MTHFR MVB12B MYDGF MYOF NAA15 NAA25 NABP1 NAP1L3 NAPA NAPB NECAB2 NECAP2 NEDD4L NEK6
NEMP2 NEXN NFE2L3 NFKBIL1 NHLRC1 NLRC4 NPC2 NT5C1B NT5C1B-RDH14 NTAQ1 NUP188 NXT2 ODF2L OMG OSBPL5 OSGEPL1 PABIR3 PARP10 PCTP PDE4A PDGFRL PDK2 PDK3 PEA15 PELI3
PEX14 PHC2 PHF11 PINK1 PIP5K1B PITPNM2 PKIG PKN1 PLA2G7 PLCB2 PLCG2 PLEKHF2 PLIN4 PLOD1 PLSCR3 PLSCR4 PLXNB2 PMM2 PNOC PNPT1 POLR1G POLR2G POLR3D PPCDC PPIL3
PPP1CB PPP4R1 PPRC1 PRAM1 PRF1 PRKAG2 PRKD2 PRR3 PRSS36 PSMA4 PSTPIP1 PTEN PTGER4 PXMP4 PXT1 PYCARD PYHIN1 PYROXD2 RAB11FIP1 RAB29 RAB32 RAB34 RAB36 RAB37 RAPSN
RBCK1 RBKS RBM11 RBP7 RCBTB2 RDH5 REEP4 REM2 RETREG3 RGS12 RGS13 RHBDL1 RHCG RHOT1 RNF112 RNF130 RNF135 RNF144A RNF144B RNF170 RNPEPL1 RORA RPGRIP1 RPS6KC1 RRM2B
RRP12 RTP4 RYR1 S100A4 SAMD9L SANBR SATB1 SCARF2 SCML4 SCN1B SEC16B SELENOI SELENOK SELENOO SEMA4B SERPINB1 SERPINB9 SH2D1B SH3BP1 SH3TC1 SHFL SIDT1 SIRT2 SIRT4 SKP2
SLAMF7 SLC10A3 SLC14A1 SLC24A4 SLC25A37 SLC25A42 SLC27A2 SLC35F5 SLC37A2 SLC44A1 SLC49A3 SLC66A1 SLF1 SMARCD3 SMYD2 SNRPB2 SNTB2 SNX15 SNX6 SOX13 SP140 SP140L SPATS2L SPTB SPTBN1
SQOR SRGN SSBP1 SSH3 ST8SIA1 STAMBPL1 STAP1 STAT2 STK38L STX6 STXBP5 SYN2 SYNGR1 SYNJ2 SYTL3 TAB1 TAF12 TAGLN TCAP TCF4 TCTN1 TDRD6 TEF TESC TESMIN
TFAP4 TFEB TGOLN2 THNSL2 THOC5 TIFAB TINF2 TLR6 TLR9 TMC6 TMC8 TMEM101 TMEM134 TMEM229B TMEM263 TMEM64 TMEM9 TMX4 TNF TNFRSF10A TNFRSF10B TNFRSF10C TNFRSF10D TNFRSF12A TNFSF13B
TOLLIP TOMT TP53I11 TPRG1L TRA2A TRAF3IP3 TRAPPC2 TRIM3 TRIM9 TRIOBP TRPV5 TSC22D2 TSPAN2 TST TTC21A TTLL1 TUBA1A TXNDC17 UBA7 UBAC1 UBL4A UBTD2 USP3 UTP20 VCAN
VIPR1 VMA22 WDTC1 WTAP WWP2 XKRX XRCC1 YEATS2 YME1L1 YRDC YWHAH ZBP1 ZBTB34 ZBTB48 ZC3H12D ZC3H7A ZC3H7B ZCCHC10 ZCCHC2 ZDHHC12 ZDHHC7 ZFAND2B ZFP36 ZFP36L1 ZHX2
ZKSCAN3 ZKSCAN4 ZNF48 ZNF516 ZNF598 ZNF652 ZNF683 ZNFX1 ZNHIT6
